Organism: Drosophila melanogaster
Source: Gene Ontology annotations
Aspect: cellular component
Evidence codes: IBA biological aspect of ancestor; IDA direct assay; IEA electronic annotation; ISS sequence or structural similarity; TAS traceable author statement

Genes annotated directly (16):
- Tig (Tiggrin): located in, IDA PMID:7924982
- LanA (Laminin A): is active in, IBA | located in, IDA PMID:1425586; IDA PMID:18331716; IDA PMID:27404358; IDA PMID:30260959; 2 more
- vkg (viking): is active in, IDA PMID:28683315 | located in, IDA PMID:28228250; IDA PMID:30260959; IEA
- LanB1 (LanB1): is active in, IDA PMID:1425586; IDA PMID:28653906; IDA PMID:28683315; IDA PMID:3365769; 2 more | located in, IEA
- Ppn (Papilin): located in, IDA PMID:11076767; IDA PMID:3320045; IEA
- Col4a1 (Collagen type IV alpha 1): located in, IDA PMID:12051824; IDA PMID:18331716; IDA PMID:27404358; IDA PMID:28653906; 1 more
- Dg (Dystroglycan): located in, IEA
- LanB2 (Laminin B2): is active in, IBA | located in, IDA PMID:3365769; IDA PMID:7760738; IEA
- Ndg (Nidogen): located in, TAS PMID:10908592; IDA PMID:30260959; IDA PMID:30567930; IEA
- CG30046 (uncharacterized protein): located in, ISS
- CG30203 (uncharacterized protein): located in, ISS
- wb (wing blister): is active in, IBA | located in, IDA PMID:10189378; TAS PMID:10908592; IEA
- Glt (Glutactin): located in, IDA PMID:2108864; IDA PMID:7760738; IEA
- Galphas (G protein alpha subunit s): located in, IDA PMID:2108229
- serp (serpentine): located in, IDA PMID:25336738
- trol (terribly reduced optic lobes): located in, IDA PMID:18331716; IDA PMID:27404358; IDA PMID:27888216; IDA PMID:28653906; 2 more

Genes annotated directly: is active in, IBA (6):
- CG42342 (uncharacterized protein)
- NetB (Netrin-B)
- CG5639 (uncharacterized protein)
- NetA (Netrin-A)
- SP2353 (SP2353)
- magu (magu)

Further genes annotated to more specific terms (1):
- prc (pericardin)

GO term: basement membrane
A collagen-containing extracellular matrix consisting of a thin layer of dense material found in various animal tissues interposed between the cells and the adjacent connective tissue. It consists of the basal lamina plus an associated layer of reticulin fibers.
Identifier: GO:0005604
Parent terms: is a extracellular matrix
Child terms with annotated genes: solid phase of basement membrane (4)
